# AGGUUAC

Organism: Rattus norvegicus
Source: miEAA, miRBase Seed family mature

microRNAs (1):
- rno-miR-872-5p
